Organism: Mus musculus
Source: Alliance of Genome Resources curated wild-type expression
Aspect: anatomical structure

Genes expressed here (6):
- Adam12 (ADAM metallopeptidase domain 12): (TS23, RNA in situ) PMID:21267068
- Col2a1 (collagen, type II, alpha 1): (TS20, RNA in situ) PMID:24726282
- Il16 (interleukin 16): (TS23, RNA in situ) PMID:21267068
- Podn (podocan): (TS23, RNA in situ) PMID:21267068
- Tbx2 (T-box 2): (TS20, RNA in situ) PMID:19248778
- Thsd7a (thrombospondin, type I, domain containing 7A): (TS23, RNA in situ) PMID:21267068

Further genes annotated to more specific terms (2):
- Gli1 (GLI-Kruppel family member GLI1)
- Sox9 (SRY (sex determining region Y)-box 9)

Structure: forelimb digit 5 mesenchyme
Identifier: EMAPA:17443
Parent terms: is a forelimb digit mesenchyme; part of forelimb digit 5
Child terms with annotated genes: forelimb digit 5 metacarpus pre-cartilage condensation (1); forelimb digit 5 phalanx pre-cartilage condensation (2)
